Organism: Homo sapiens
Source: RegNetwork

Targets (4):
MDM2, TP53, ARF1, CDKN1A

Regulator: ZBTB2 (zinc finger and BTB domain containing 2)
